Organism: Mus musculus
Source: miEAA, miRTarBase mature

microRNAs (9):
mmu-miR-145a-5p mmu-miR-216b-5p mmu-miR-223-3p mmu-miR-3103-3p mmu-miR-324-3p mmu-miR-342-3p mmu-miR-362-5p mmu-miR-377-3p mmu-miR-9-5p

microRNA set: Pacs2
